Set: intestinal lumen
Species: Caenorhabditis elegans
Database: WormEnrichr library Anatomy GeneRIF Predicted zscore
Set type: genes predicted for the term from their co-expression with genes already linked to it

Genes (199):
bar-1, T21C9.6, math-26, glt-1, nspg-13, dct-6, pcp-1, pat-2, rskn-2, T16G12.1, csq-1, bcf-1, ifb-1, AC3.5, test-1, gly-5, nep-17, ifb-2, plc-2, Y43C5A.2, lfe-2, mct-4, spig-11, fard-1, itx-1,
gyg-1, pbo-4, lev-11, kola-5, fshr-1, asb-2, F16F9.4, irg-7, F14B8.5, vha-4, kola-2, cah-3, abt-4, nspg-9, dhcr-24, adt-2, T19D12.1, bcat-1, pcp-3, got-1.2, ucr-2.2, C05D12.3, K09G1.1, hum-8, sptl-2,
cpz-2, dct-18, Y49E10.18, dhs-28, M04C3.1, pept-1, egl-44, slc-36.2, cgr-1, ptr-21, dhs-3, D2092.4, C18B2.5, K03B8.6, vha-12, F21D5.3, alp-1, nspg-10, C14H10.3, C26B9.5, catp-5, zipt-2.1, ctsa-2, spin-1, F07A11.4,
strt-10, ZC190.4, clec-56, inx-15, sdha-1, vha-5, vha-15, Y102A11A.3, cpna-1, eps-8, wdr-62, pcp-4, F09B12.3, vha-6, scav-1, nhx-2, R10H10.3, nep-22, mlt-7, hpo-6, asp-2, R09H10.5, K04A8.1, C29F3.7, C38H2.2,
Y7A5A.1, ttr-18, mua-6, ceh-18, Y54F10AM.8, apy-1, ugt-17, hum-5, C18A11.3, maph-1.1, ads-1, Y16B4A.2, pes-7, pcp-2, dec-7, gcst-1, T02C5.1, atn-1, catp-7, ifp-1, pat-12, Y32F6A.4, hex-2, tmem-135, tyr-6,
unc-52, T08B1.1, ampd-1, nkb-3, ifd-1, F56D5.6, nhx-8, oac-46, Y32F6B.1, vha-11, haf-9, gei-1, nspg-7.1, tdo-2, vha-16, F36G3.1, fut-8, mct-3, ugt-48, ctsa-3.1, gtnt-42, gba-1, ptr-24, vha-20, ifc-2,
deb-1, F46H5.7, ifo-1, inx-16, hrg-11.3, ptr-14, mrp-1, cept-1, gta-1, fbl-1, mans-2, F55H12.3, hpo-34, nspg-14, bas-1, R07E3.1, smp-2, C49A9.3, acy-3, xdh-1, C31H5.6, nrfl-1, hmit-1.3, dpyd-1, gcp-2.1,
F56F10.1, C23H3.2, dsc-4, H43E16.1, nhr-8, zipt-13, gas-1, trak-1, fdr-1, acs-5, act-5, haf-4, ZC434.9, Y106G6H.1, F17C11.12, rcs-1, F49E2.2, exc-15, mlc-1, gtl-1, nspg-6, pho-1, math-4, sma-5
